Synovitis, Acne, Pustulosis, Hyperostosis, and Osteitis Syndrome
Homo sapiens, DisGeNET, curated associations

UMLS: C0263859
Class: Disease or Syndrome

Associated genes (5):
- MDM2 (MDM2 proto-oncogene): score 0.31; CTD; 1 papers
- TNF (tumor necrosis factor): score 0.31; CTD; 1 papers
- TP53 (tumor protein p53): score 0.31; CTD; 1 papers
- PSTPIP2 (proline-serine-threonine phosphatase interacting protein 2): score 0.31; CTD; 1 papers
- CDKAL1 (CDKAL1 threonylcarbamoyladenosine tRNA methylthiotransferase): score 0.30; CTD; 1 papers
